Organism: Rattus norvegicus
Source: Gene Ontology annotations
Aspect: biological process
Evidence codes: IDA direct assay; IMP mutant phenotype

Genes annotated directly (1):
- Ctbp1 (C-terminal binding protein 1): involved in, IDA (occurs in glutamatergic synapse; occurs in hippocampal formation) PMID:25652077; IMP (occurs in glutamatergic synapse; occurs in hippocampal formation) PMID:25652077

GO term: presynapse to nucleus signaling pathway
The series of molecular signals that conveys information from the presynapse to the nucleus via cytoskeletal transport of a protein from a presynapse to the component to the nucleus where it affects biochemical processes that occur in the nucleus (e.g DNA transcription, mRNA splicing, or DNA/histone modifications).
Identifier: GO:0099526
Synonyms: presynaptic signaling to nucleus
Parent terms: is a presynaptic signal transduction
